# sodium channel regulator activity

Organism: Macaca mulatta
Source: Gene Ontology annotations
Aspect: molecular function
Evidence codes: IBA biological aspect of ancestor; IEA electronic annotation

Binds to and modulates the activity of a sodium channel.

Genes annotated directly: enables, IEA (11):
- TMPRSS3 (transmembrane serine protease 3)
- SCN3B (sodium voltage-gated channel beta subunit 3)
- SGK2 (serum/glucocorticoid regulated kinase 2)
- PTPN3 (protein tyrosine phosphatase non-receptor type 3)
- NEDD4L (NEDD4 like E3 ubiquitin protein ligase)
- SCN1B (sodium voltage-gated channel beta subunit 1)
- CAV3 (caveolin 3)
- TMEM168 (transmembrane protein 168)
- GPD1L (glycerol-3-phosphate dehydrogenase 1 like)
- GLRX (glutaredoxin)
- SGK1 (serum/glucocorticoid regulated kinase 1)

Genes annotated directly: enables, IBA; IEA (6):
FXYD3 SCN4B FXYD4 FXYD6 RANGRF A0A5F7ZEM1

Genes annotated directly: enables, IEA; IBA (4):
FXYD1, FXYD5, FXYD7, SCN2B

Genes annotated directly: enables, IBA (4):
- FGF12 (fibroblast growth factor 12)
- FGF14 (fibroblast growth factor 14)
- FGF13 (fibroblast growth factor 13)
- FGF11 (fibroblast growth factor 11)

Further genes annotated to more specific terms (3):
COMMD1, NEDD4, PCSK9

Identifier: GO:0017080
Parent terms: is a ion channel regulator activity
Child terms with annotated genes: sodium channel inhibitor activity (6)
